Set: Abnormality Of Secondary Sexual Hair
Species: Homo sapiens
Database: Harmonizome dataset DisGeNET Gene-Disease Associations
Description: Abnormality of the growth of secondary sexual hair, which normally ensues during puberty. In males, secondary sexual hair usually comprises body hair, including underarm, abdominal, chest, and pubic hair. In females, secondary sexual hair usually comprises a lesser degree of body hair, most prominently underarm and pubic hair. (Human Phenotype Ontology, HP_0009888)
Link: https://www.disgenet.org/browser/0/1/0/C4024171
Set type: disease
Association: gene-disease associations curated from genetic association studies
Measurement: genetic association by data aggregation from genome-wide association and other genetic association studies

Genes (7):
- SOX3 (SRY-box transcription factor 3)
- GLI2 (GLI family zinc finger 2)
- HESX1 (HESX homeobox 1)
- POU1F1 (POU class 1 homeobox 1)
- PROP1 (PROP paired-like homeobox 1)
- LHX4 (LIM homeobox 4)
- OTX2 (orthodenticle homeobox 2)
